Organism: Xenopus tropicalis
Source: Gene Ontology annotations
Aspect: biological process
Evidence codes: IBA biological aspect of ancestor; IEA electronic annotation; ISS sequence or structural similarity

Genes annotated directly (4):
- atp7b (ATPase, Cu++ transporting, beta polypeptide): involved in, IBA
- atp7a (ATPase copper transporting alpha): involved in, IBA
- sco1 (synthesis of cytochrome C oxidase 1): acts upstream of or within, IEA
- abcb6 (ATP binding cassette subfamily B member 6 (LAN blood group)): acts upstream of or within, ISS

GO term: intracellular copper ion homeostasis
A homeostatic process involved in the maintenance of a steady state level of copper ions within a cell.
Identifier: GO:0006878
Synonyms: cellular copper ion homeostasis
Parent terms: is a intracellular monoatomic cation homeostasis; is a copper ion homeostasis
